Caballeronia sordidicola: curated Gene Ontology annotations
Source: UniProt-GOA
Evidence codes: EXP inferred from experiment

epoxide hydrolase activity (molecular function, GO:0004301)
- PAMC26510_32755 (Epoxide hydrolase): enables, EXP PMID:38423431
